GO term: negative regulation of B cell proliferation
Species: Macaca mulatta
Database: Gene Ontology annotations
Description: Any process that stops, prevents or reduces the rate or extent of B cell proliferation.
Identifier: GO:0030889
Synonyms: down regulation of B cell proliferation; down-regulation of B cell proliferation; downregulation of B cell proliferation; negative regulation of B lymphocyte proliferation; negative regulation of B-cell proliferation; negative regulation of B-lymphocyte proliferation
Parent terms: is a regulation of B cell proliferation; is a negative regulation of lymphocyte proliferation; is a negative regulation of B cell activation
Regulates: negatively regulates B cell proliferation
Aspect: biological process
Evidence codes: IBA biological aspect of ancestor; IEA electronic annotation; ISS sequence or structural similarity

Genes annotated directly (4):
- IL10 (interleukin 10): involved in, ISS
- TNFRSF13B (TNF receptor superfamily member 13B): involved in, IBA
- TNFRSF21 (TNF receptor superfamily member 21): involved in, IBA; IEA
- TYROBP (transmembrane immune signaling adaptor TYROBP): involved in, IEA; IBA

Genes annotated directly: involved in, IEA (4):
ATM, CD300A, CTLA4, RC3H1
